Organism: Homo sapiens
Source: CellMarker 2.0
Tissue: Colon
Condition: normal

Marker genes (1):
- DCLK1 (doublecortin like kinase 1): experiment (PMID 32561494)

Cell type: Brush cell (Tuft cell), Colon
Cell Ontology: CL:0002204
Papers: Decreased Colonic Activin Receptor-Like Kinase 1 Disrupts Epithelial Barrier Integrity in Patients With Crohn's Disease. Cellular and molecular gastroenterology and hepatology 2020 (PMID 32561494)
